Organism: Homo sapiens
Source: DGIdb

Targets (15):
- TUBA1B (tubulin alpha 1b): modulator; ChEMBL
- TUBB3 (tubulin beta 3 class III): modulator; ChEMBL
- TUBA1C (tubulin alpha 1c): modulator; ChEMBL
- TUBB8 (tubulin beta 8 class VIII): modulator; ChEMBL
- TUBB2B (tubulin beta 2B class IIb): modulator; ChEMBL
- TUBB2A (tubulin beta 2A class IIa): modulator; ChEMBL
- TUBB4B (tubulin beta 4B class IVb): modulator; ChEMBL
- TUBA3E (tubulin alpha 3e): modulator; ChEMBL
- TUBB (tubulin beta class I): modulator; ChEMBL
- TUBA3C (tubulin alpha 3c): modulator; ChEMBL
- TUBB1 (tubulin beta 1 class VI): modulator; ChEMBL
- TUBA1A (tubulin alpha 1a): modulator; ChEMBL
- TUBB4A (tubulin beta 4A class IVa): modulator; ChEMBL
- TUBA4A (tubulin alpha 4a): modulator; ChEMBL
- TUBB6 (tubulin beta 6 class V): modulator; ChEMBL

Compound: PACLITAXEL POLIGLUMEX
